# Abnormal ciliary motility

Organism: Homo sapiens
Source: DisGeNET, all sources
Class: Anatomical Abnormality

Score 0.1 to 0.3 (9):
USP11, DNAH11, CLASP1, NME8, DNAAF5, DNAL1, CCDC39, RSPH4A, RNU4ATAC

UMLS: C4022983
